Organism: Danio rerio
Source: Alliance of Genome Resources disease annotations
Evidence codes: IEA electronic annotation

Associated genes (2):
- ern1 (endoplasmic reticulum to nucleus signaling 1): marker via orthology, IEA based on ERN1 (Hsa)
- ern2 (endoplasmic reticulum to nucleus signaling 2): marker via orthology, IEA based on ERN1 (Hsa)

Further genes annotated to more specific terms (17):
slc3a2b, zgc:158423, slc7a5, kdm6al, ntrk3a, atr, mtus1a, xrn2, kmt2cb, kmt2ca, mtus1b, uchl1, tp53, slc3a2a, kdm6a, fgfr3, ntrk3b

Disease: oropharynx cancer
A pharynx cancer that is located in the oropharynx.
Identifier: DOID:8557
Synonyms: cancer of oropharnyx; cancer of the oropharynx; malignant neoplasm of oropharynx; malignant oropharyngeal tumor; malignant tumor of oropharynx; malignant tumour of mesopharynx
Parent terms: is a pharynx cancer; is a Oropharyngeal Neoplasms
Child terms with annotated genes: tonsil cancer (17)
